Organism: Mus musculus
Source: miEAA, GO Annotations indirect mature

microRNAs (20):
- mmu-miR-136-5p
- mmu-miR-15a-5p
- mmu-miR-124-3p
- mmu-miR-694
- mmu-miR-24-3p
- mmu-miR-297a-5p
- mmu-miR-296-3p
- mmu-miR-5125
- mmu-miR-19b-3p
- mmu-miR-190a-5p
- mmu-miR-297c-5p
- mmu-miR-743b-3p
- mmu-miR-3087-3p
- mmu-miR-297b-5p
- mmu-miR-324-3p
- mmu-miR-26a-5p
- mmu-miR-301b-3p
- mmu-miR-3110-5p
- mmu-miR-743a-3p
- mmu-miR-181a-5p

microRNA set: phospholipase C-activating dopamine receptor signaling pathway (GO:0060158)
